Gene set: liver angiosarcoma
Species: Homo sapiens
Database: Harmonizome dataset DISEASES Text-mining Gene-Disease Association Evidence Scores
Description: An angiosarcoma and sarcoma of liver and hemangioma of intra-abdominal structure and Ca liver - primary that is located_in the liver. (Human Disease Ontology, DOID_268)
Set type: disease
Association: gene-disease associations from automated text-mining of biomedical literature
Measurement: association by text-mining

Genes (12):
HARS1, CYP2E1, KRAS, KRT19, VWF, TP53, ALPG, ALPP, ALPL, HRAS, CDK4, ENO2
